photoreceptor distal connecting cilium (GO:0120206)
Mus musculus, miEAA, GO Annotations indirect mature

microRNAs (4):
- mmu-miR-136-5p
- mmu-miR-15a-5p
- mmu-miR-181a-5p
- mmu-miR-3059-5p
